Regulation of Wnt Signaling Pathway (GO:0030111)
Homo sapiens, Enrichr library GO Biological Process 2026

Set type: genes annotated to a Gene Ontology biological process
Resource: http://www.geneontology.org/

Genes (113):
- AMER2 (APC membrane recruitment protein 2)
- TSKU (tsukushi, small leucine rich proteoglycan)
- DKK4 (dickkopf Wnt signaling pathway inhibitor 4)
- DCDC2 (doublecortin domain containing 2)
- FOXL1 (forkhead box L1)
- RSPO2 (R-spondin 2)
- BTRC (beta-transducin repeat containing E3 ubiquitin protein ligase)
- CDC73 (cell division cycle 73)
- PPP1CA (protein phosphatase 1 catalytic subunit alpha)
- LRP1 (LDL receptor related protein 1)
- CSNK2A1 (casein kinase 2 alpha 1)
- HHEX (hematopoietically expressed homeobox)
- RSPO3 (R-spondin 3)
- RNF14 (ring finger protein 14)
- ZNF703 (zinc finger protein 703)
- RSPO4 (R-spondin 4)
- LRRK2 (leucine rich repeat kinase 2)
- MDFIC (MyoD family inhibitor domain containing)
- DKK1 (dickkopf Wnt signaling pathway inhibitor 1)
- SOSTDC1 (sclerostin domain containing 1)
- LGR6 (leucine rich repeat containing G protein-coupled receptor 6)
- APCDD1 (APC down-regulated 1)
- TERT (telomerase reverse transcriptase)
- SFRP4 (secreted frizzled related protein 4)
- CER1 (cerberus 1, DAN family BMP antagonist)
- FOLR1 (folate receptor alpha)
- SALL1 (spalt like transcription factor 1)
- EMD (emerin)
- CCNY (cyclin Y)
- WLS (Wnt ligand secretion mediator)
- CCDC134 (coiled-coil domain containing 134)
- PTK7 (protein tyrosine kinase 7 (inactive))
- APP (amyloid beta precursor protein)
- VGLL4 (vestigial like family member 4)
- HIC1 (HIC ZBTB transcriptional repressor 1)
- ANKRD6 (ankyrin repeat domain 6)
- NFATC1 (nuclear factor of activated T cells 1)
- TMEM237 (transmembrane protein 237)
- ATP6V0C (ATPase H+ transporting V0 subunit c)
- DACT3 (dishevelled binding antagonist of beta catenin 3)
- RNF43 (ring finger protein 43)
- TLE1 (TLE family member 1, transcriptional corepressor)
- NXN (nucleoredoxin)
- TCF7L1 (transcription factor 7 like 1)
- MDFI (MyoD family inhibitor)
- NLK (nemo like kinase)
- TRABD2B (TraB domain containing 2B)
- NKD2 (NKD inhibitor of Wnt signaling pathway 2)
- SULF2 (sulfatase 2)
- SFRP2 (secreted frizzled related protein 2)
- SPIN1 (spindlin 1)
- SOST (sclerostin)
- CITED1 (Cbp/p300 interacting transactivator with ED-rich tail 1)
- SFRP5 (secreted frizzled related protein 5)
- AMER3 (APC membrane recruitment protein 3)
- HSP90B1 (heat shock protein 90 beta family member 1)
- NKD1 (NKD inhibitor of Wnt signaling pathway 1)
- NOTUM (notum, palmitoleoyl-protein carboxylesterase)
- CTNNBIP1 (catenin beta interacting protein 1)
- RACK1 (receptor for activated C kinase 1)
- TMEM132A (transmembrane protein 132A)
- WWOX (WW domain containing oxidoreductase)
- FGFR2 (fibroblast growth factor receptor 2)
- CXXC4 (CXXC finger protein 4)
- MACF1 (microtubule actin crosslinking factor 1)
- DEPDC1B (DEP domain containing 1B)
- WWTR1 (WW domain containing transcription regulator 1)
- PPP2R3A (protein phosphatase 2 regulatory subunit B''alpha)
- SKI (SKI proto-oncogene)
- GNAQ (G protein subunit alpha q)
- DAAM2 (dishevelled associated activator of morphogenesis 2)
- ZRANB1 (zinc finger RANBP2-type containing 1)
- CCNYL1 (cyclin Y like 1)
- AMER1 (APC membrane recruitment protein 1)
- ATP6V1C2 (ATPase H+ transporting V1 subunit C2)
- GRB10 (growth factor receptor bound protein 10)
- KREMEN1 (kringle containing transmembrane protein 1)
- MDFIC2 (MyoD family inhibitor domain containing 2)
- RSPO1 (R-spondin 1)
- BMP2 (bone morphogenetic protein 2)
- GPC3 (glypican 3)
- DISC1 (DISC1 scaffold protein)
- PSEN1 (presenilin 1)
- KANK1 (KN motif and ankyrin repeat domains 1)
- OTULIN (OTU deubiquitinase with linear linkage specificity)
- PCDH11Y (protocadherin 11 Y-linked)
- CRBN (cereblon)
- FRZB (frizzled related protein)
- DACT1 (dishevelled binding antagonist of beta catenin 1)
- ITGA3 (integrin subunit alpha 3)
- SMARCA4 (SWI/SNF related BAF chromatin remodeling complex subunit ATPase 4)
- SULF1 (sulfatase 1)
- CCNYL1B (cyclin Y like 1B)
- CBY1 (chibby 1, beta catenin antagonist)
- GSKIP (GSK3B interacting protein)
- RECK (reversion inducing cysteine rich protein with kazal motifs)
- TRABD2A (TraB domain containing 2A)
- PRKN (parkin RBR E3 ubiquitin protein ligase)
- SHISA2 (shisa family member 2)
- SENP2 (SUMO specific peptidase 2)
- TLR2 (toll like receptor 2)
- FAM53B (family with sequence similarity 53 member B)
- SOX30 (SRY-box transcription factor 30)
- STK11 (serine/threonine kinase 11)
- SNX3 (sorting nexin 3)
- CDK14 (cyclin dependent kinase 14)
- TAX1BP3 (Tax1 binding protein 3)
- ATP6AP2 (ATPase H+ transporting accessory protein 2)
- WIF1 (Wnt inhibitory factor 1)
- FZD7 (frizzled class receptor 7)
- CTNND2 (catenin delta 2)
- HMGXB4 (HMG-box containing 4)
- SFRP1 (secreted frizzled related protein 1)
